Agranulocytosis
Homo sapiens, Enrichr library PhenGenI Association 2021

Set type: genes mapped to variants associated with a trait
Resource: https://www.ncbi.nlm.nih.gov/gap/phegeni

Genes (83):
- PLAG1 (PLAG1 zinc finger)
- CLDN23 (claudin 23)
- LINC00845 (long independently transcribed non-coding RNA 845)
- DYNLL1P7 (dynein light chain LC8-type 1 pseudogene 7)
- NFASC (neurofascin)
- TAP2 (transporter 2, ATP binding cassette subfamily B member)
- MOS (MOS proto-oncogene, serine/threonine kinase)
- NMNAT2 (nicotinamide nucleotide adenylyltransferase 2)
- ACKR2 (atypical chemokine receptor 2)
- HCG22 (HLA complex group 22)
- ADAMTS9-AS2 (ADAMTS9 antisense RNA 2)
- DHFRP2 (dihydrofolate reductase pseudogene 2)
- MRPL49P2 (mitochondrial ribosomal protein L49 pseudogene 2)
- HCG27 (HLA complex group 27)
- SLITRK1 (SLIT and NTRK like family member 1)
- MICA (MHC class I polypeptide-related sequence A)
- ELAC2 (elaC ribonuclease Z 2)
- INTS7 (integrator complex subunit 7)
- LRRC7 (leucine rich repeat containing 7)
- SLCO1B7 (solute carrier organic anion transporter family member 1B7 (putative))
- ENSAP2 (endosulfine alpha pseudogene 2)
- FGF20 (fibroblast growth factor 20)
- PGBD4P8 (piggyBac transposable element derived 4 pseudogene 8)
- MMD (monocyte to macrophage differentiation associated)
- PPIAP30 (peptidylprolyl isomerase A pseudogene 30)
- SNORD52 (small nucleolar RNA, C/D box 52)
- HLA-C (major histocompatibility complex, class I, C)
- MIR4419B
- LILRB4 (leukocyte immunoglobulin like receptor B4)
- LOC101927123
- LINC00507 (long independently transcribed non-coding RNA 507)
- TMTC3 (transmembrane O-mannosyltransferase targeting cadherins 3)
- RNU7-51P (RNA, U7 small nuclear 51 pseudogene)
- AGER (advanced glycosylation end-product specific receptor)
- SCN8A (sodium voltage-gated channel alpha subunit 8)
- GSAP (gamma-secretase activating protein)
- HLA-DRA (major histocompatibility complex, class II, DR alpha)
- AQP8 (aquaporin 8)
- FAM171A1 (family with sequence similarity 171 member A1)
- ODF2L (outer dense fiber of sperm tails 2 like)
- FARP1 (FERM, ARH/RhoGEF and pleckstrin domain protein 1)
- TAL1 (TAL bHLH transcription factor 1, erythroid differentiation factor)
- PBX2 (PBX homeobox 2)
- HLA-B (major histocompatibility complex, class I, B)
- LINC01247 (long independently transcribed non-coding RNA 1247)
- XRCC4 (X-ray repair cross complementing 4)
- TEX9 (testis expressed 9)
- LPGAT1 (lysophosphatidylglycerol acyltransferase 1)
- SNORD48 (small nucleolar RNA, C/D box 48)
- SILC1 (sciatic injury induced lincRNA upregulator of SOX11)
- HCG26 (HLA complex group 26)
- JPH2 (junctophilin 2)
- LCMT1 (leucine carboxyl methyltransferase 1)
- COL24A1 (collagen type XXIV alpha 1 chain)
- KANSL2 (KAT8 regulatory NSL complex subunit 2)
- PSORS1C1 (psoriasis susceptibility 1 candidate 1)
- TMEM26 (transmembrane protein 26)
- TMEM100 (transmembrane protein 100)
- RNU6-67P (RNA, U6 small nuclear 67, pseudogene)
- MSNP1 (moesin pseudogene 1)
- RAD23A (RAD23 nucleotide excision repair protein A)
- BTNL2 (butyrophilin like 2)
- CHI3L1 (chitinase 3 like 1)
- GRM7 (glutamate metabotropic receptor 7)
- TXNP2 (thioredoxin pseudogene 2)
- FGFR3P1 (fibroblast growth factor receptor 3 pseudogene 1)
- VPS54 (VPS54 subunit of GARP complex)
- PHLDB2 (pleckstrin homology like domain family B member 2)
- SLCO1B3 (solute carrier organic anion transporter family member 1B3)
- VN1R105P (vomeronasal 1 receptor 105 pseudogene)
- EHMT2 (euchromatic histone lysine methyltransferase 2)
- CDH9 (cadherin 9)
- MUC22 (mucin 22)
- NFIA (nuclear factor I A)
- HS3ST3A1 (heparan sulfate-glucosamine 3-sulfotransferase 3A1)
- FOXF2 (forkhead box F2)
- ADGRL2 (adhesion G protein-coupled receptor L2)
- SNHG32 (small nucleolar RNA host gene 32)
- MIR6891 (microRNA 6891)
- KITLG (KIT ligand)
- CHIT1 (chitinase 1)
- SOCS5P1 (suppressor of cytokine signaling 5 pseudogene 1)
- PRAG1 (PEAK1 related, kinase-activating pseudokinase 1)
